Organism: Sus scrofa
Source: Gene Ontology annotations
Aspect: biological process
Evidence codes: IBA biological aspect of ancestor; IEA electronic annotation

Genes annotated directly (2):
- TBX5 (T-box transcription factor 5): involved in, IBA; IEA
- HAND1 (heart and neural crest derivatives expressed 1): involved in, IEA

GO term: cardiac left ventricle formation
The developmental process pertaining to the initial formation of a left cardiac ventricle from unspecified parts.
Identifier: GO:0003218
Parent terms: is a cardiac ventricle formation; part of cardiac left ventricle morphogenesis
